# positive regulation of cAMP-dependent protein kinase activity

Organism: Bos taurus
Source: Gene Ontology annotations
Aspect: biological process
Evidence codes: ISS sequence or structural similarity

Any process that activates or increases the frequency, rate or extent of cAMP-dependent protein kinase activity.

Genes annotated directly (1):
- RAPGEF2 (Rap guanine nucleotide exchange factor 2): involved in, ISS

Identifier: GO:2000481
Synonyms: positive regulation of 3',5' cAMP-dependent protein kinase activity; positive regulation of 3',5'-cAMP-dependent protein kinase activity; positive regulation of adenosine 3',5'-cyclophosphate-dependent protein kinase activity; positive regulation of ATP:protein phosphotransferase (cAMP-dependent) activity; positive regulation of cAMP-dependent protein kinase, intrinsic catalyst activity; positive regulation of cyclic AMP-dependent protein kinase activity
Parent terms: is a positive regulation of protein serine/threonine kinase activity; is a regulation of cAMP-dependent protein kinase activity
